NRGN
Homo sapiens, miEAA, NPInter mature

microRNAs (33):
hsa-miR-3190-5p, hsa-miR-1909-3p, hsa-miR-3191-3p, hsa-miR-432-3p, hsa-miR-3144-3p, hsa-miR-877-3p, hsa-miR-4262, hsa-miR-326, hsa-miR-509-3p, hsa-miR-23b-3p, hsa-miR-606, hsa-miR-920, hsa-miR-1324, hsa-miR-151a-3p, hsa-miR-455-3p, hsa-miR-181a-3p, hsa-miR-890, hsa-miR-383-5p, hsa-miR-661, hsa-miR-4314, hsa-miR-509-3-5p, hsa-miR-4283, hsa-miR-665, hsa-miR-181d-5p, hsa-miR-181b-5p,
hsa-miR-2115-3p, hsa-miR-564, hsa-miR-130a-3p, hsa-miR-330-3p, hsa-miR-3202, hsa-miR-23c, hsa-miR-181c-3p, hsa-miR-23a-3p
